vasoconstriction
Bos taurus, Gene Ontology annotations

A decrease in the diameter of blood vessels, especially arteries, due to constriction of smooth muscle cells that line the vessels, and usually causing an increase in blood pressure.

Identifier: GO:0042310
Synonyms: negative regulation of blood vessel size
Parent terms: is a blood vessel diameter maintenance
Child terms with annotated genes: norepinephrine-epinephrine vasoconstriction involved in regulation of systemic arterial blood pressure (1); vascular associated smooth muscle contraction (5)
Aspect: biological process
Evidence codes: IBA biological aspect of ancestor; IEA electronic annotation

Genes annotated directly (2):
- EDNRA (endothelin receptor type A): involved in, IEA; IBA
- EDNRB (endothelin receptor type B): involved in, IEA; IBA

Genes annotated directly: involved in, IEA (6):
HTR7 HTR1D EDN1 HTR1B HTR2B EDN2

Further genes annotated to more specific terms (2):
- ADRA1A (adrenoceptor alpha 1A)
- MYL12A (myosin, light chain 12A, regulatory, non-sarcomeric)
